ZNF75A (zinc finger protein 75A)
Homo sapiens, ChEA3 tissue library, pancreas

Content: genes co-expressed with the factor in samples of this tissue

Co-expressed genes (300):
NKG7, MBNL3, GIMAP1, CCL14, TYROBP, RCSD1, C19orf38, LILRA1, C1orf162, TFEC, GIMAP6, CALHM6, AIF1, PIK3CG, ERG, EVI2B, HCK, LCP2, SASH3, CD244, H2AC8, PLEK, H4C13, GZMA, RASSF2,
GVINP1, PIK3R5, SNX20, KLF1, GIMAP4, PHOSPHO1, GIMAP8, KLRB1, CA1, GIMAP5, XXBAC-BCX360G3.2, XXBAC-BPG554J19.2, GYPC, TBX21, ARHGEF6, IKZF1, FAM107A, GIMAP7, AC079325.6, FYB1, IRF8, ZNF366, DOCK2, CYTIP, GZMB,
TIPE2, CST7, GYPA, PREX2, AC013264.1, AL078584.1, SPTA1, CD48, ZEB2, ABI3, APBB1IP, CEACAM21, SIGLEC9, SNCA, DOCK8, PRKCB, CASP1, RP11-582E3.4, GAPT, EPB41, FLI1, FGR, IPCEF1, ARHGAP25, NCKAP1L,
STAP1, H2AC16, TASL, MEFV, TRGC2, ZNF831, HBM, FCGR3A, P2RY13, S100A12, BIN2, PTPN22, RP11-206L10.8, FABP4, IRAG2, TAGAP, SLA, H3C11, CX3CR1, MEOX2, BTK, TRIM58, FPR1, C1orf115, H2AC21,
PIP4K2A, ARHGDIB, H2AC14, ANO2, CYRIA, SCLT1, MPEG1, CLECL1, MATK, FGFBP2, HCLS1, CD5L, GNLY, H2BC14, STK17B, MIER1, TNFSF8, TRIM10, PTPRCAP, GZMH, CD52, STK4, MNDA, FHDC1, WIPF1,
SP140, RIPOR2, H2AC20, GMFG, PRKCQ, FLACC1, MORC3, STX11, MEF2C, NHSL2, H4C6, AC005086.3, GIMAP2, WAS, JAML, FCN1, CDYL, TXK, PPP1R16B, IL16, FAM13B, DOK2, TBC1D31, CD2, IFIT1B,
HBA2, FBXW7, KLRC4-KLRK1, TMEM71, TRAF3IP3, H1-3, HBB, ADGRE1, LSP1, OR2W3, MKRN1, EPB42, TRAT1, GPSM3, RAB8A, CELF2, ZEB1, SH2D1A, AHSP, STK10, RASGRP4, UBASH3A, H2BC7, TCP11L2, RP11-632K20.7,
TRAK2, SIGLEC17P, S100A9, SPI1, AQP9, MAN1A2, GNGT2, PRF1, NFE2, PYHIN1, NCF4, NCF1, MYL4, CYBB, ARHGAP15, RP11-849F2.7, EVI2A, LRRK2, TRGV8, CD160, JAK2, LYN, XXBAC-BPG541D20.6, BPGM, LY86,
TNMD, LCP1, CLEC10A, SPIC, BCL11B, FASLG, GPR174, GAB3, BCL2A1, PILRA, CD53, MYO1G, NRN1, BCL6B, CLEC7A, ADIPOR1, AOAH, LRRC25, PTPRC, PALMD, MYO1F, DNASE1L3, ZCCHC7, RIOK3, NCF2,
PCMTD1, TRAC, SKAP1, ARHGAP9, FGL2, BANK1, TXLNB, CXCR1, GPR65, APOL3, AC009950.1, LYL1, H2AC17, MPO, FPR2, SAMSN1, SLAMF6, S100A8, BCL2L2-PABPN1, BTLA, CD300E, H2BC4, ARL11, PROK2, NFATC2,
HNRNPA3P6, RASSF3, PRKCH, RELL1, FCER1G, IRAK3, HBD, ADGRE3, CEACAM3, LST1, CTSW, ALAS2, CTB-159G17.4, BCL2, GBP5, TRGC1, CCDC69, SEPTIN6, NFATC3, TPO, SSH2, SH2D1B, NCR1, UBE2Q2, NIN,
NCF1B, THEMIS, CCDC7, FAM78A, HBA1, CD300A, ICAM3, AKNA, MOB3A, GYPB, PSTPIP2, C11orf21, FCRL6, CD247, P2RY10, CTD-2547E10.6, BBOF1, SLFN14, WDR49, NCR3, RAB8B, SIGLEC7, THEMIS2, CASP5, DTHD1
